# Intracellular Signaling By Second Messengers

Organism: Homo sapiens
Source: Enrichr library Reactome Pathways 2024
Set type: genes taking part in a curated pathway
Resource: https://reactome.org/download-data

Genes (321):
IL1RAP, BMI1, PDGFA, FGF8, MIR21, PSMA2, EGR1, PSMA6, FGF1, SNAI1, AGO3, PIK3CB, FGF23, MAPK3, NTF4, PDGFRB, ADCY8, FGFR1, MIR26A1, ADCY4, FGF17, PHC3, TRAF6, FGF9, TNRC6A,
RAC1, FOXO3, SALL4, FGF2, NTF3, CD80, IRS2, FYN, REST, MIR19B2, CASP9, RBBP4, XIAP, FOXO6, PHC1, EREG, PSMA4, CNOT6L, KL, MIR20A, CAMK2A, MIR26A2, PSMD13, MAPK1, AKT3,
IRS1, TRAT1, PDE1C, IL33, PIP4K2A, MKRN1, MLST8, GRK2, SEM1, UBB, MIR25, PRKACA, ESR2, ADCY3, FGF20, ADCY6, PSMC4, PSMA1, NBEA, ADCY7, PPP2R5E, PPP2R5C, CALM1, OTUD3, PREX2,
FGFR2, RBBP7, LAMTOR1, HDAC1, RAC2, ERBB4, FGF16, SRC, ATN1, TNKS2, PRKAR2B, PTEN, CSNK2A2, STRN, AKT1, PRKCE, PRR5, CBX4, PML, USP7, TRIB3, PDGFRA, PSMD7, PIK3AP1, PIP4K2B,
AREG, PDPK1, FGF4, PRKX, MIR20B, GAB1, CD28, NEDD4, CHD3, PIP5K1C, RRAGA, FGFR3, RRAGB, CAMK2D, RPS27A, MECOM, EPGN, MAPKAP1, PSMB3, EZH2, MTA2, KLB, MIR17, VAPA, GRB2,
FRS2, CAMKK1, TSC2, FGF5, PSMB6, NRG2, PHC2, KIT, RRAGC, MIR93, INS, FGF19, RNF2, PSMC5, MTA3, ADCY1, PSMD6, IRAK1, IER3, BAD, PSMC2, GSK3A, PSMD11, PSMD8, MAF1,
TP53, TRIM27, PPP2R5A, STUB1, IRAK4, ITPR1, PSMA5, CREB1, AHCYL1, PHLPP2, FRK, PHLPP1, PIK3R3, AGO2, INSR, FGF18, FGF6, MTOR, SGK1, PIP5K1A, GSK3B, RCOR1, ADCY5, RING1, AKT2,
CHUK, USP13, PRKAR1A, MIR19B1, ITPR3, PRKCD, NRG3, RRAGD, RPS6KB2, VAV1, LAMTOR2, PSMC3, PRKAR2A, NR4A1, NTRK3, AKT1S1, EED, LAMTOR3, PIK3CD, IL33R, PSMD3, PPP2R1A, CBX2, M, CAMK2G,
PLCG1, EGF, MBD3, MIR214, ADRM1, HDAC5, GATAD2A, PPARG, PSMD2, HDAC2, CDKN1B, PSMD12, AGO1, CSNK2A1, MIR106A, FOXO1, PPP2R5D, ERBB2, GAB2, RHOG, PSMB5, CD86, LAMTOR5, PRKCG, HDAC7,
UBC, FGF10, NR2E1, PSMA7, TNRC6B, ATF2, PIP5K1B, MOV10, ADCY9, ESR1, FLT3, PPP2CB, CAMK4, PSMB4, KDM1A, WWP2, FLT3LG, NRG1, RICTOR, PSMD1, PIK3R1, CAMKK2, AGO4, MIR19A, PRKCA,
FGF7, PPP2CA, ADCY2, KPNA2, PSMA3, RPTOR, PSMC1, PSMB7, PSMB1, ICOS, PDE1B, CHD4, PRKACB, TNRC6C, THEM4, PTPN11, MIR22, FGFR4, PSMC6, PIK3CA, PDGFB, UBA52, CSNK2B, ERBB3, ITPR2,
HDAC3, PPP2R1B, NRG4, SCMH1, EGFR, BDNF, MET, FGF3, CDKN1A, PRKACG, CBX8, TGFA, GATAD2B, HGF, PSMB2, LCK, MIR106B, N, PTENP1, MYD88, PIK3R2, MIR205, PPP2R5B, RHEB, CAMK2B,
SUZ12, PRKAR1B, FGF22, SLC38A9, PIP4K2C, MTA1, MDM2, NTRK2, HBEGF, JUN, FOXO4, LAMTOR4, RNF146, CBX6, PDE1A, SNAI2, BTC, PSMD14, TNKS, CD19, KITLG
